# RP5-940J5.6

Organism: Homo sapiens
Source: miEAA, NPInter precursor

microRNAs (1):
hsa-mir-30c-1
